phenylpyruvate decarboxylase activity
Saccharomyces cerevisiae S288C, Gene Ontology annotations

Catalysis of the reaction: phenylpyruvate = phenylacetaldehyde + CO2.

Identifier: GO:0050177
Parent terms: is a carboxy-lyase activity
Aspect: molecular function
Evidence codes: EXP inferred from experiment; IDA direct assay; IEA electronic annotation; RCA reviewed computational analysis

Genes annotated directly (4):
- ARO10 (phenylpyruvate decarboxylase ARO10): enables, EXP PMID:12499363; IDA PMID:12902239; IDA PMID:21501384; IEA; 2 more
- PDC1 (indolepyruvate decarboxylase 1): enables, EXP PMID:12499363; IEA; RCA (part of L-phenylalanine catabolic process; occurs in cytosol; has input hydron; has input keto-phenylpyruvate; has output phenylacetaldehyde)
- PDC5 (indolepyruvate decarboxylase 5): enables, EXP PMID:12499363; IEA; RCA (part of L-phenylalanine catabolic process; occurs in cytosol; has input hydron; has input keto-phenylpyruvate; has output phenylacetaldehyde)
- PDC6 (indolepyruvate decarboxylase 6): enables, EXP PMID:12499363; IEA; RCA (part of L-phenylalanine catabolic process; occurs in cytosol; has input hydron; has input keto-phenylpyruvate; has output phenylacetaldehyde)
